Disease: spondyloepiphyseal dysplasia Stanescu type
Species: Danio rerio
Database: Alliance of Genome Resources disease annotations
Description: A spondyloepiphyseal dysplasia characterized by accumulation of glycoprotein in chondrocytes, progressive joint contracture with premature degenerative joint disease, generalized platyspondyly, hypoplastic pelvis, epiphyseal flattening with metaphyseal splaying of the long bones, and enlarged phalangeal epimetaphyses of the hands that has material basis in heterozygous mutation in COL2A1 on chromosome 12q13.11.
Identifier: DOID:0112281
Synonyms: SED, Stanescu type; SEDSTN; Stanescu type of spondyloepiphyseal dysplasia
Parent terms: is a autosomal dominant disease; is a spondyloepiphyseal dysplasia
Evidence codes: IEA electronic annotation

Associated genes (2):
- col2a1a (collagen, type II, alpha 1a): implicated via orthology, IEA based on COL2A1 (Hsa)
- col2a1b (collagen, type II, alpha 1b): implicated via orthology, IEA based on COL2A1 (Hsa)
